Cell type: Neutrophil, Muscle
Species: Homo sapiens
Database: CellMarker 2.0
Cell Ontology: CL:0000775
Papers: Integrated genomic and proteomic analyses identify stimulus-dependent molecular changes associated with distinct modes of skeletal muscle atrophy. Cell reports 2021 (PMID 34758314)
Tissue: Muscle
Condition: normal

Marker genes (1):
- Ly6g: experiment (PMID 34758314)
